microRNA set: hydrogen peroxide biosynthetic process (GO:0050665)
Species: Mus musculus
Database: miEAA, GO Annotations indirect mature

microRNAs (13):
mmu-miR-1192, mmu-miR-1195, mmu-miR-129-5p, mmu-miR-21a-5p, mmu-miR-3065-5p, mmu-miR-3082-5p, mmu-miR-3089-5p, mmu-miR-320-3p, mmu-miR-448-3p, mmu-miR-495-3p, mmu-miR-668-3p, mmu-miR-713, mmu-miR-759
